Organism: Caenorhabditis elegans
Source: WormEnrichr library GO Biological Process 2018
Set type: genes annotated to a Gene Ontology biological process

Genes (11):
- egl-21 (Carboxypeptidase E)
- egl-30 (Guanine nucleotide-binding protein subunit alpha)
- rho-1 (Ras-like GTP-binding protein rhoA)
- sphk-1 (Sphingosine kinase 1)
- aex-1 (C2 domain-containing protein aex-1)
- aex-3 (MAP kinase-activating death domain protein)
- egl-8 (1-phosphatidylinositol 4,5-bisphosphate phosphodiesterase;1-phosphatidylinositol 4,5-bisphosphate phosphodiesterase beta egl-8;Phosphoinositide phospholipase C)
- gar-3 (Muscarinic acetylcholine receptor gar-3)
- unc-29 (Acetylcholine receptor subunit beta-type unc-29)
- unc-73 (CRAL-TRIO domain-containing protein;DH domain-containing protein;Rho guanine nucleotide exchange factor 26;Triple functional domain protein)
- egl-3 (Neuroendocrine convertase 2)

Gene list: positive regulation of amine transport (GO:0051954)
